Posterior capsular cataract
Homo sapiens, Human Phenotype Ontology gene annotations

A cataract which is found in the back outer layer of the lens. This type often develops more rapidly.

Identifier: HP:0100020
Parent terms: is a Capsular cataract

Genes with this phenotype in their diseases (2):
- B4GALNT1 (beta-1,4-N-acetyl-galactosaminyltransferase 1): hereditary spastic paraplegia 26 (OMIM:609195, 3/18)
- CRYAB (crystallin alpha B): Alpha-B crystallin-related late-onset myopathy (ORPHA:399058, frequent)
